Organism: Mus musculus
Source: Gene Ontology annotations
Aspect: cellular component
Evidence codes: IEA electronic annotation; ISO sequence orthology

Genes annotated directly (1):
- Lrrk2 (leucine-rich repeat kinase 2): located in, IEA; ISO

GO term: caveola neck
A membrane microdomain that forms a necklace around the bulb (crater) of a caveola. Intramembrane particles are concentrated in this region and cytoskeletal components, including actin, are highly enriched in the area underlying it.
Identifier: GO:0099400
Parent terms: is a plasma membrane region; is a membrane microdomain; part of caveola
